# Carnitine-acylcarnitine translocase deficiency ORPHA:159

Organism: Homo sapiens
Source: Enrichr library Orphanet Augmented 2021
Set type: genes associated with a disease
Resource: http://www.orphadata.org/

Genes (101):
- ABHD14B (abhydrolase domain containing 14B)
- ACADS (acyl-CoA dehydrogenase short chain)
- AGA (aspartylglucosaminidase)
- ARAF (A-Raf proto-oncogene, serine/threonine kinase)
- ARPC3 (actin related protein 2/3 complex subunit 3)
- ATG4A (autophagy related 4A cysteine peptidase)
- ATP6V0E1 (ATPase H+ transporting V0 subunit e1)
- B2M (beta-2-microglobulin)
- BLOC1S1 (biogenesis of lysosomal organelles complex 1 subunit 1)
- BORCS6 (BLOC-1 related complex subunit 6)
- CAT (catalase)
- CCDC107 (coiled-coil domain containing 107)
- CCDC28A (coiled-coil domain containing 28A)
- CD58 (CD58 molecule)
- CDC26 (cell division cycle 26)
- CIAO2A (cytosolic iron-sulfur assembly component 2A)
- CNPPD1 (cyclin Pas1/PHO80 domain containing 1)
- COMMD3 (COMM domain containing 3)
- COX14 (cytochrome c oxidase assembly factor COX14)
- CRADD (CARD and death domain containing adaptor protein)
- CUTC (cutC copper transporter)
- CYB561D2 (cytochrome b561 family member D2)
- DAD1 (defender against cell death 1)
- DECR1 (2,4-dienoyl-CoA reductase 1)
- DHRS4 (dehydrogenase/reductase 4)
- DHRS4L2 (dehydrogenase/reductase 4 like 2)
- ECH1 (enoyl-CoA hydratase 1)
- EDEM2 (ER degradation enhancing alpha-mannosidase like protein 2)
- ETHE1 (ETHE1 persulfide dioxygenase)
- GLYCTK (glycerate kinase)
- GNG5 (G protein subunit gamma 5)
- GSTK1 (glutathione S-transferase kappa 1)
- GSTO1 (glutathione S-transferase omega 1)
- GUCD1 (guanylyl cyclase domain containing 1)
- HADHB (hydroxyacyl-CoA dehydrogenase trifunctional multienzyme complex subunit beta)
- HIGD2A (HIG1 hypoxia inducible domain family member 2A)
- HMGCL (3-hydroxy-3-methylglutaryl-CoA lyase)
- ICAM3 (intercellular adhesion molecule 3)
- IFI35 (interferon induced protein 35)
- LAMTOR1 (late endosomal/lysosomal adaptor, MAPK and MTOR activator 1)
- LAMTOR2 (late endosomal/lysosomal adaptor, MAPK and MTOR activator 2)
- LAP3 (leucine aminopeptidase 3)
- LSM10 (LSM10, U7 small nuclear RNA associated)
- MAPKAPK3 (MAPK activated protein kinase 3)
- MED11 (mediator complex subunit 11)
- MLX (MAX dimerization protein MLX)
- MPC1 (mitochondrial pyruvate carrier 1)
- MRPL54 (mitochondrial ribosomal protein L54)
- MSRB1 (methionine sulfoxide reductase B1)
- MTHFS (methenyltetrahydrofolate synthetase)
- MYL12A (myosin light chain 12A)
- NCOA4 (nuclear receptor coactivator 4)
- NDUFAF1 (NADH:ubiquinone oxidoreductase complex assembly factor 1)
- NDUFB3 (NADH:ubiquinone oxidoreductase subunit B3)
- NHEJ1 (non-homologous end joining factor 1)
- NIPSNAP3A (nipsnap homolog 3A)
- NOP10 (NOP10 ribonucleoprotein)
- NSMCE1 (NSE1 component of SMC5/6 complex)
- ORAI3 (ORAI calcium release-activated calcium modulator 3)
- OST4 (oligosaccharyltransferase complex subunit 4, non-catalytic)
- OSTF1 (osteoclast stimulating factor 1)
- OXSM (3-oxoacyl-ACP synthase, mitochondrial)
- PCTP (phosphatidylcholine transfer protein)
- PEX11B (peroxisomal biogenesis factor 11 beta)
- PLGRKT (plasminogen receptor with a C-terminal lysine)
- POLR3GL (RNA polymerase III subunit GL)
- PRADC1 (protease associated domain containing 1)
- PSMB10 (proteasome 20S subunit beta 10)
- PSMB3 (proteasome 20S subunit beta 3)
- PSME1 (proteasome activator subunit 1)
- PSME2 (proteasome activator subunit 2)
- RAB5IF (RAB5 interacting factor)
- RASSF1 (Ras association domain family member 1)
- RHOG (ras homolog family member G)
- RILP (Rab interacting lysosomal protein)
- RNF113A (ring finger protein 113A)
- RNF181 (ring finger protein 181)
- RPP25L (ribonuclease P/MRP subunit p25 like)
- SDHB (succinate dehydrogenase complex iron sulfur subunit B)
- SDHD (succinate dehydrogenase complex subunit D)
- SHLD1 (shieldin complex subunit 1)
- SLC25A20 (solute carrier family 25 member 20)
- SLC61A1 (solute carrier family 61 member 1)
- SLC66A3 (solute carrier family 66 member 3)
- SNAPIN (SNAP associated protein)
- SNX17 (sorting nexin 17)
- SQOR (sulfide quinone oxidoreductase)
- SURF1 (SURF1 cytochrome c oxidase assembly factor)
- TALDO1 (transaldolase 1)
- TEN1 (TEN1 subunit of CST complex)
- TEX264 (testis expressed 264, ER-phagy receptor)
- TMEM120A (transmembrane protein 120A)
- TMEM179B (transmembrane protein 179B)
- TMEM35B (transmembrane protein 35B)
- TRADD (TNFRSF1A associated via death domain)
- TRIM21 (tripartite motif containing 21)
- TTC38 (tetratricopeptide repeat domain 38)
- TWF2 (twinfilin actin binding protein 2)
- UXT (ubiquitously expressed prefoldin like chaperone)
- WASHC3 (WASH complex subunit 3)
- YIPF1 (Yip1 domain family member 1)
